Set: mitoxantrone CTD 00006345
Species: Homo sapiens
Database: Enrichr library DSigDB
Set type: genes related to a drug: targets, kinase assay hits, perturbation signatures and literature links
Resource: http://tanlab.ucdenver.edu/DSigDB/DSigDBv1.0/

Genes (255):
ABCA1 ABCB1 ABCG2 ACSL3 ACTG2 ADARB1 AGPAT5 AHCYL1 ALDH2 AMOTL1 APEX1 APOBEC3C ARNT ARSA ASNS ASS1 ATAD5 ATP7A ATXN2 BACE2 BBX BCAM BCL2 BCL2L1 BIRC2
BIRC5 BLM BMP7 BST2 BTBD3 CAMK2N1 CASC3 CASP2 CASP3 CASP6 CASP7 CASP8 CASP9 CAVIN3 CBX1 CD55 CD58 CELF2 CEP15 CES2 CHRDL1 CKLF CLNS1A CLU COCH
COL11A1 COPS5 CPVL CREBL2 CSRNP2 CTH CXADR CYP1A2 CYP3A4 DAPK1 DDIT4 DHRS2 DIS3 DUSP4 DYRK2 EGR1 EHMT2 EIF2S1 EIF5A ELAVL4 ELOVL5 EN2 ENC1 EPAS1 EPB41L2
ERAP1 ERBB2 EVI5 EXTL2 FAM117A FAS FASN FDFT1 FEN1 FLRT3 FNDC3A FOXF2 FYN FZD2 GAGE2A GAGE4 GAGE6 GAGE7 GCH1 GLS GLUL GPX3 GUCY1B1 HDAC4 HLA-DRB5
HMG20B HOXA5 HSPA2 HTT IDH3A IFITM1 IGF1R IGF2BP3 IGFBP3 IGFBP7 IL13RA2 IL1B IQGAP1 IRF7 IRX1 ISG15 ISG20 JUN KCNAB2 KDM4A KRR1 KRT10-AS1 LAMA2 LAMB1 LAMC1
LBH LEMD2 LGR4 LIPA LIPG LMNB1 MACROD1 MAFF MAGEA6 MAGED1 MAGED4B MAPK1 MAPT MBD2 MBNL1 MDM2 MEST MIR654 MIR765 MITF MLLT3 MMP2 MOCOS MPC2 MPHOSPH8
MTHFD2 MXI1 MYC MYCBP2 NAMPT NCOA1 NDUFS5 NEFH NFKB1 NID2 NR3C1 NR4A2 NRIP1 NSD2 OXCT1 P4HA1 PACRGL PARP1 PBX1 PDE4D PDE8A PHGDH PIM1 PLA2G3 PLAGL1
PLAT PLCB4 PLPBP PML POLH POLI POLK POMZP3 PPP1R2 PRDX2 PRELID3B PSIP1 PSMD14 PTPRE RACGAP1 RAD52 RARA RARB RASA1 RBBP8 RBM17 RCBTB1 RCHY1 RECQL RGS2
RGS4 RRAGD RUNX3 S100P SALL2 SATB2 SCD SCHIP1 SDC2 SEC31A SENP8 SFN SFRP4 SIX1 SLC16A6 SLC7A5 SLCO4A1 SMAD2 SMAD3 SORBS1 SPON1 SPON2 SRD5A1 STK33 SUMO1
SYTL2 TACC3 TAGLN TAP1 TBC1D8 TDP1 TFF3 THPO TIA1 TMEM47 TNFRSF10B TNKS TP53 TPD52 TPM1 TRIB1 TRIM2 UBL3 UCHL1 UHRF1 UQCRH UTRN VCAN WARS1 WASHC3
WRN XIAP YES1 ZFAND1 ZSCAN18
